Organism: Saccharomyces cerevisiae S288C
Source: Gene Ontology annotations
Aspect: molecular function
Evidence codes: IDA direct assay

Genes annotated directly (1):
- DPB11 (protein kinase activating protein DPB11): enables, IDA (has input epsilon DNA polymerase complex) PMID:10733584

GO term: DNA polymerase binding
Binding to a DNA polymerase.
Identifier: GO:0070182
Parent terms: is a enzyme binding
